GO term: defense response to Gram-positive bacterium
Species: Bos taurus
Database: Gene Ontology annotations
Description: Reactions triggered in response to the presence of a Gram-positive bacterium that act to protect the cell or organism.
Identifier: GO:0050830
Synonyms: defence response to Gram-positive bacteria; defence response to Gram-positive bacterium; defense response to Gram-positive bacteria
Parent terms: is a defense response to bacterium
Aspect: biological process
Evidence codes: IBA biological aspect of ancestor; IDA direct assay; IEA electronic annotation; IMP mutant phenotype; ISS sequence or structural similarity

Genes annotated directly (5):
- CATHL1 (cathelicidin 1): involved in, IMP PMID:16041021; IBA
- CHGA (chromogranin A): involved in, IDA PMID:10753865; IDA PMID:15723172; IEA
- HMGB2 (high mobility group box 2): involved in, ISS; IEA
- MPEG1 (macrophage expressed 1): involved in, ISS; IEA
- MYD88 (MYD88 innate immune signal transduction adaptor): involved in, ISS; IBA

Genes annotated directly: involved in, IEA (16):
GPR15LG IL1B H2BC11 LYG2 DROSHA GSDMD IL7R DEFB114 ADAM17 LCE3C IL17A STAB2 PLA2G1B DEFB119 SSC5D ROMO1

Genes annotated directly: involved in, IBA (33):
A0A3Q1M914, ANG, ANG2, ARHGEF40, BRB, CAMP, CATHL2, CATHL4, CATHL5, CATHL6, E1BG16, G8JKZ9, LALBA, LOC107131333, LOC112448555, LOC132342100, LOC280930, LOC281287, LOC282340, LOC513659, LOC514978, LOC781146, LOC781349, LOC783267, LYSB,
LYZ, LYZ1, LYZ2, LYZ3, RNASE10, RNASE11, RNASE2, RNASE4

Genes annotated directly: involved in, IBA; IEA (5):
- LBP (lipopolysaccharide binding protein)
- PGLYRP1 (peptidoglycan recognition protein 1)
- PGLYRP2 (peptidoglycan recognition protein 2)
- PGLYRP4 (peptidoglycan recognition protein 4)
- RNASE6 (ribonuclease A family member 6)

Genes annotated directly: involved in, ISS (5):
LOC507201, CASP4, IL18, DEFB1, MR1
